Organism: Candida albicans SC5314
Source: Gene Ontology annotations
Aspect: molecular function
Evidence codes: IBA biological aspect of ancestor

Genes annotated directly (2):
- ENA2 (Na(+)-exporting P-type ATPase): enables, IBA
- ENA21 (Ena21p): enables, IBA

GO term: P-type potassium transmembrane transporter activity
Enables the transfer of a solute or solutes from one side of a membrane to the other according to the reaction: ATP + H2O + K+(out) = ADP + phosphate + K+(in).
Identifier: GO:0008556
Synonyms: ATP-dependent potassium transmembrane transporter activity; K+-transporting ATPase activity; potassium transmembrane transporter activity, phosphorylative mechanism; potassium transporting ATPase activity; potassium-transporting ATPase activity; potassium-uptake-ATPase activity
Parent terms: is a potassium ion transmembrane transporter activity; is a P-type ion transporter activity; is a ATPase-coupled monoatomic cation transmembrane transporter activity
